# photoreceptor connecting cilium

Organism: Canis lupus familiaris
Source: Gene Ontology annotations
Aspect: cellular component
Evidence codes: IBA biological aspect of ancestor; IEA electronic annotation; ISS sequence or structural similarity

The portion of the photoreceptor cell cilium linking the photoreceptor inner and outer segments. It's considered to be equivalent to the ciliary transition zone.

Genes annotated directly (2):
- RP1L1 (RP1 like 1): is active in, IBA
- RPGR (retinitis pigmentosa GTPase regulator): located in, ISS

Genes annotated directly: located in, IEA (22):
- ARL3 (ADP ribosylation factor like GTPase 3)
- BBS4 (Bardet-Biedl syndrome 4)
- CFAP410 (cilia and flagella associated protein 410)
- GNAT1 (G protein subunit alpha transducin 1)
- IFT140 (intraflagellar transport 140)
- IFT20 (intraflagellar transport 20)
- IFT57 (intraflagellar transport 57)
- IQCB1 (IQ motif containing B1)
- KIFAP3 (kinesin associated protein 3)
- LCA5 (lebercilin LCA5)
- LOC487178 (protocadherin beta-15)
- MAK (male germ cell associated kinase)
- MYO7A (myosin VIIA)
- NPHP4 (nephrocystin 4)
- POC5 (POC5 centriolar protein)
- SPATA7 (spermatogenesis associated 7)
- SPTBN5 (spectrin beta, non-erythrocytic 5)
- TBCC (tubulin folding cofactor C)
- TTC8 (tetratricopeptide repeat domain 8)
- USH1G (USH1 protein network component sans)
- WDR19 (WD repeat domain 19)
- WHRN (whirlin)

Genes annotated directly: is active in, IBA | located in, IEA (6):
FAM161A, RPGRIP1, TSGA10IP, RP1, RPGRIP1L, TOPORS

Identifier: GO:0032391
Parent terms: is a ciliary transition zone; part of photoreceptor cell cilium
Child terms with annotated genes: photoreceptor distal connecting cilium (3)
